protein-L-isoaspartate (D-aspartate) O-methyltransferase activity
Mus musculus, Gene Ontology annotations

Catalysis of the reaction: S-adenosyl-L-methionine + protein L-beta-aspartate = S-adenosyl-L-homocysteine + protein L-beta-aspartate methyl ester.

Identifier: GO:0004719
Parent terms: is a S-adenosylmethionine-dependent methyltransferase activity; is a protein carboxyl O-methyltransferase activity
Aspect: molecular function
Evidence codes: EXP inferred from experiment; IBA biological aspect of ancestor; IDA direct assay; IEA electronic annotation; ISO sequence orthology

Genes annotated directly (3):
- Pcmt1 (protein-L-isoaspartate (D-aspartate) O-methyltransferase 1): enables, IDA PMID:12023972; EXP PMID:16923807; IEA; IBA; 1 more
- Pcmtd1 (protein-L-isoaspartate (D-aspartate) O-methyltransferase domain containing 1): enables, IBA
- Pcmtd2 (protein-L-isoaspartate (D-aspartate) O-methyltransferase domain containing 2): enables, IEA; IBA
